2-AMINOANTHRAQUINONE
Homo sapiens, DSigDB

Evidence: ChEMBL activity

Targets (3):
- SMN1; SMN2: Potency 15848.9 nM
- CYP3A4 (cytochrome P450 family 3 subfamily A member 4): Potency 2511.9 nM
- RAB9A (RAB9A, member RAS oncogene family): Potency 3981.1 nM
